Relations of Homo sapiens TDRD9 in curated interaction databases, through Pathway Commons

TDRD9 interacts with AARSD1 (IntAct) [PMID 25036637]; CACYBP (IntAct) [PMID 25036637]; CLK1 (BioGRID) [PMID 34133714]; CLOCK (BioGRID) [PMID 33961781]; DNAJC7 (IntAct/BioGRID) [PMID 26496610]; HSP90AA1 (IntAct) [PMID 25036637]; MLF1 (IntAct) [PMID 25036637]; NUDC (IntAct) [PMID 25036637]; NUDCD3 (IntAct) [PMID 25036637]; PPP2R1A (BioGRID) [PMID 23443559]; PTGES3L-AARSD1 (IntAct) [PMID 25036637]; SEMA4B (BioGRID) [PMID 33961781]; STIP1 (IntAct) [PMID 25036637]; SUGT1 (IntAct) [PMID 25036637]; TRIM25 (BioGRID) [PMID 29117863]; VIRMA (BioGRID) [PMID 29507755].